Organism: Homo sapiens
Source: Harmonizome dataset GO Biological Process Annotations 2023
Set type: biological process
Association: gene-biological process associations from curated gene annotations
Measurement: association by literature curation

Genes (14):
SUFU, KEAP1, PKD1, CCDC22, NFKBIA, NFKBIB, MDFI, NFKBIE, FAF1, IL10, PSMD10, G3BP2, PKD2, TMSB4X

Gene set: cytoplasmic sequestering of transcription factor
The selective interaction of a transcription factor with specific molecules in the cytoplasm, thereby inhibiting its translocation into the nucleus. (Gene Ontology, GO_0042994)
Link: http://amigo.geneontology.org/amigo/term/GO_0042994
